Organism: Homo sapiens
Source: Probes & Drugs

Targets (7):
- ALDH1A1 (aldehyde dehydrogenase 1 family member A1): biochemical pActivity 6.2
- CYP1A2 (cytochrome P450 family 1 subfamily A member 2): biochemical pActivity 7.0
- CYP3A4 (cytochrome P450 family 3 subfamily A member 4): biochemical pActivity 5.5
- HBB (hemoglobin subunit beta): biochemical pActivity 5.5
- HIF1A (hypoxia inducible factor 1 subunit alpha): biochemical pActivity 5.8
- IDO1 (indoleamine 2,3-dioxygenase 1): biochemical pActivity 6.48
- MAPK1 (mitogen-activated protein kinase 1): biochemical pActivity 5.5

Compound: PD230888
